Tumor Lysis Syndrome
Homo sapiens, DisGeNET, all sources

UMLS: C0041364
Class: Disease or Syndrome

Score 0.3 or more (1):
UOX

Score below 0.1, mostly text-mined (12):
RTEL1, BCL2, CSF2, FOLH1, FUS, LAMC2, PMEL, STIL, TAL1, FBLIM1, GOPC, MIR155HG
